HP_CORTICAL_CATARACT
Homo sapiens, MSigDB 2026.2.Hs, Human Phenotype Ontology

Cortical cataract. A cataract which affects the layer of the lens surrounding the nucleus, i.e., the lens cortex. It is identified by its unique wedge or spoke appearance. [https://orcid.org/0009-0006-4530-3154]

Exact source: HP:0100019

Members (15):
- OPA3 (outer mitochondrial membrane lipid metabolism regulator OPA3)
- ZNF408 (zinc finger protein 408)
- PAK2 (p21 (RAC1) activated kinase 2)
- KIAA1549 (KIAA1549)
- UBAP1L (ubiquitin associated protein 1 like)
- NR6A1 (nuclear receptor subfamily 6 group A member 1)
- PANK4 (pantothenate kinase 4 (inactive))
- FZD5 (frizzled class receptor 5)
- OCRL (OCRL inositol polyphosphate-5-phosphatase)
- BFSP1 (beaded filament structural protein 1)
- COL18A1 (collagen type XVIII alpha 1 chain)
- CRYGS (crystallin gamma S)
- MIP (major intrinsic protein of lens fiber)
- HYAL2 (hyaluronidase 2)
- NF2 (NF2, moesin-ezrin-radixin like (MERLIN) tumor suppressor)
